Transcription factor: MAFG (MAF bZIP transcription factor G)
Species: Homo sapiens
Database: TFLink, small- and large-scale evidence

Targets (2775):
AADACL4, AAGAB, AARS1, ABCA3, ABCA5, ABCB11, ABCB9, ABCC3, ABCC5, ABCC8, ABCD3, ABCF2, ABCF3, ABHD1, ABHD12, ABHD16A, ABHD5, ABI2, ABLIM3, ABTB2, ACAD11, ACAP3, ACAT1, ACCSL, ACE,
ACIN1, ACOX1, ACOX2, ACSF2, ACSL6, ACSM4, ACTA2, ACTB, ACTN3, ACTR1A, ACTR1B, ACTR3C, ACVR1, ACVRL1, ACYP2, ADAM12, ADAM15, ADAM28, ADAM29, ADAM9, ADAMTS14, ADAMTS2, ADAMTS3, ADAMTS4, ADAMTS6,
ADAP2, ADAR, ADAT1, ADAT2, ADCYAP1, ADD2, ADD3, ADGRE1, ADGRF1, ADGRF2P, ADGRG1, ADGRG3, ADH4, ADH5, ADI1, ADNP, ADORA1, ADORA3, ADRM1, AFDN, AFG1L, AFG2B, AFG3L2, AFP, AFTPH,
AGBL4, AGL, AGO1, AGPAT1, AGPAT3, AGTRAP, AHCTF1, AHCYL1, AHNAK, AHSG, AIDA, AIFM2, AIG1, AJAP1, AK5, AKAP4, AKAP8, AKNA, AKR1A1, AKR1B1, AKR1B10, AKR1C3, ALDH1A2, ALDH1L1, ALDH3A2,
ALDH5A1, ALDH6A1, ALDOA, ALG11, ALG2, ALG3, ALG8, ALKBH3, ALKBH5, ALKBH8, ALOX12, ALPK1, ALS2, ALX3, ALYREF, AMBP, AMBRA1, AMHR2, AMOTL1, AMPD3, ANAPC10, ANAPC7, ANGEL2, ANGPT1, ANGPTL6,
ANK2, ANK3, ANKLE2, ANKRD1, ANKRD13A, ANKRD13C, ANKRD13C-DT, ANKRD17, ANKRD33, ANKRD40, ANKRD45, ANKRD61, ANKS1A, ANKS1B, ANKUB1, ANO10, ANO6, ANO8, ANTXR2, ANXA1, ANXA11, ANXA3, ANXA4, AP1AR, AP2A1,
AP2A2, AP4B1, AP4E1, APBB1IP, APBB2, API5, APOBEC3A, APOC1, APOL2, APOL3, APOL4, APOO, APPL2, ARAP1, ARCN1, ARFGEF2, ARFIP2, ARHGAP12, ARHGAP17, ARHGAP19, ARHGAP21, ARHGAP25, ARHGAP26, ARHGAP33, ARHGAP35,
ARHGEF10, ARHGEF2, ARHGEF25, ARHGEF3, ARHGEF37, ARHGEF6, ARHGEF9, ARID1B, ARIH2, ARL14EPL, ARL15, ARL16, ARL2BP, ARL5A, ARMC5, ARPC1A, ARPC3, ARRDC3, ART3, ASB8, ASB9, ASCC1, ASCC2, ASPM, ASPSCR1,
ASTN2, ASXL1, ATAD5, ATF5, ATF6B, ATF7IP, ATF7IP2, ATG4D, ATG5, ATG9B, ATIC, ATL3, ATM, ATMIN, ATOH7, ATP10A, ATP1B1, ATP23, ATP2A2, ATP2B4, ATP2C1, ATP5MG, ATP6AP2, ATP6V0A1, ATP6V0A4,
ATP6V1G1, ATPAF2, AUNIP, AURKB, AVPI1, AXDND1, AXIN2, B2M, B3GALNT2, B3GNT5, B4GALNT1, B4GALT6, B4GALT7, BACH1, BACH2, BAG1, BAHD1, BAIAP2, BANF2, BANP, BAP18, BATF2, BAZ2A, BBS10, BCAP31,
BCAR1, BCAR3, BCAS2, BCAT1, BCAT2, BCKDHB, BCL10, BCL2L11, BCL2L13, BCL3, BCL6, BCL9, BCL9L, BEND6, BEND7, BET1L, BICD1, BICDL1, BIN1, BIRC2, BLCAP, BLMH, BLOC1S2, BLOC1S6, BLVRA,
BNIP1, BNIP2, BNIP3, BOC, BPGM, BPNT1, BPTF, BRD2, BRD4, BRD7, BRD9, BRF2, BRI3, BRINP1, BRSK1, BSND, BSX, BTBD19, BTBD9, BTN2A2, BTN3A1, BTN3A2, BTN3A3, BZW2, C10orf67,
C11orf40, C11orf71, C12orf43, C14orf93, C15orf61, C19orf38, C1orf105, C1orf116, C1orf122, C1orf174, C1orf198, C1orf216, C1orf53, C1orf74, C1QC, C1S, C20orf203, C21orf58, C22orf46P, C2CD3, C2orf68, C3AR1, C3orf86P, C5orf15, C5orf22,
C5orf67, C6orf58, C6orf62, C8orf33, C9orf72, CABIN1, CABP5, CABYR, CACNA1D, CACNA1F, CACYBP, CALCOCO1, CALCOCO2, CALHM3, CALHM5, CALN1, CALU, CAND1, CANT1, CANX, CAPN2, CAPN7, CAPS2, CARD6, CARD8,
CARF, CARHSP1, CARINH, CASKIN2, CASP3, CASP4, CASS4, CASTOR3P, CAT, CATIP, CATSPERD, CBR1, CBR3, CBR4, CBX5, CBX6, CC2D2B, CCDC102B, CCDC12, CCDC124, CCDC126, CCDC134, CCDC150, CCDC158, CCDC159,
CCDC163, CCDC174, CCDC186, CCDC191, CCDC22, CCDC34, CCDC39, CCDC50, CCDC51, CCDC66, CCDC69, CCDC73, CCDC80, CCDC83, CCDC86, CCDC90B, CCKAR, CCL26, CCNA2, CCNE1, CCNE2, CCNI, CCNK, CCR3, CCRL2,
CCSER2, CCT6A, CCT6B, CD163L1, CD164, CD22, CD248, CD2AP, CD300LF, CD37, CD47, CD59, CD80, CD84, CD8A, CD99L2, CDAN1, CDC20B, CDC23, CDC37L1, CDC42BPB, CDC42EP5, CDC42SE1, CDC45, CDC7,
CDCA2, CDCA3, CDH1, CDH24, CDK11A, CDK14, CDK19, CDK5RAP2, CDK7, CDKAL1, CDKL1, CDKN2C, CDNF, CDV3, CDYL, CEACAM21, CEBPE, CELA1, CELF1, CENPN, CEP120, CEP131, CEP170, CEP350, CEP95,
CEPT1, CERT1, CETP, CFAP107, CFAP144, CFAP299, CFAP418, CFAP54, CFAP69, CFAP74, CFAP77, CFDP1, CFH, CFLAR, CHD1L, CHD2, CHD4, CHERP, CHI3L2, CHIC2, CHID1, CHIT1, CHML, CHMP1B, CHMP3,
CHODL, CHP1, CHRNA6, CHTF8, CIAO2A, CIART, CIB4, CIBAR1, CISH, CITED2, CITED4, CKAP2, CKLF, CKLF-CMTM1, CLASP1, CLCF1, CLCN1, CLCN3, CLCN5, CLDN25, CLDN5, CLEC19A, CLEC1B, CLEC2B, CLEC3B,
CLIC1, CLIC2, CLIP1, CLIP4, CLN5, CLN8, CLOCK, CLPB, CLPX, CLSTN1, CLTC, CLTCL1, CLU, CLUL1, CMAS, CMBL, CMPK1, CMSS1, CNBP, CNOT10, CNOT2, CNOT3, CNOT4, CNOT6L, CNOT7,
CNPY3, CNRIP1, CNTNAP2, CNTRL, COA6, COA7, COG2, COL16A1, COL28A1, COL6A5, COLQ, COPS3, COPZ2, COQ2, COQ4, COQ8B, CORO7, COTL1, COX14, COX16, COX20, COX6B1, CP, CPA4, CPA6,
CPAP, CPEB1, CPEB2, CPEB4, CPNE4, CPO, CPOX, CPQ, CRADD, CREB3L1, CREB5, CREBZF, CREG1, CRIM1, CRIP3, CRISP1, CRISPLD1, CRK, CRKL, CROCC, CRPPA, CRTAP, CRTC3, CRY2, CRYAB,
CRYBA2, CRYGA, CRYGS, CRYL1, CRYM, CS, CSF1, CSK, CSNK1A1, CSNK1G1, CSNK2B, CSRNP3, CSTPP1, CTDSPL2, CTH, CTNNA2, CTNNA3, CTNND1, CTR9, CTTN, CTTNBP2, CUL4B, CUX1, CUZD1, CWC25,
CXCL13, CXCL2, CXCL8, CYB561, CYB5D1, CYP19A1, CYP27B1, CYP2R1, CYP4F3, CYRIB, CYSRT1, CYTH1, CYTH3, CYTIP, DAB2, DAO, DAP, DAXX, DBF4B, DBI, DCAF10, DCAF4, DCAF5, DCAKD, DCP1A,
DCPS, DCSTAMP, DCTN2, DCUN1D5, DDIT3, DDX19A, DDX21, DDX3X, DDX41, DDX42, DDX5, DDX56, DDX59, DEAF1, DENND1B, DENND2A, DENND3, DENND4C, DENND5B, DENND6A, DENR, DERA, DERPC, DET1, DFFA,
DGAT2L6, DGCR6L, DGKG, DGLUCY, DGUOK, DHCR7, DHFR2, DHRS2, DHRS9, DHRSX, DHX40, DHX58, DHX8, DIMT1, DIPK1A, DLG4, DLGAP4, DLST, DMAC2L, DMBX1, DMGDH, DMTN, DNA2, DNAAF1, DNAH12,
DNAH9, DNAI1, DNAI2, DNAJB1, DNAJB13, DNAJB2, DNAJB7, DNAJC2, DNASE1L3, DNASE2B, DNHD1, DNM2, DOCK4, DOCK5, DOCK8-AS1, DOHH, DOK1, DONSON, DOP1A, DPF3, DPH7, DPP8, DPP9, DPY19L3, DPYS,
DRC7, DRC8, DSC2, DST, DTL, DUSP1, DUSP13B, DUSP14, DUSP21, DUSP23, DUXB, DVL2, DYM, DYNC1H1, DYNC1I2, DYNC1LI1, DYNLRB2, DYNLT4, DYSF, DZIP3, E2F6, EAF2, EAPP, ECI2, ECM1,
EDC4, EDDM13, EDEM3, EEA1, EED, EEF1AKMT1, EEF1AKMT3, EEF1AKMT4-ECE2, EEF2, EEIG1, EFCAB7, EFCAB9, EFHB, EFHD2, EFL1, EGF, EGLN3, EHD1, EHD4, EHF, EHMT1, EIF1B, EIF2AK3, EIF2B3, EIF2B5,
EIF2S1, EIF3A, EIF3B, EIF4A3, EIF4B, EIF5, EIF5A2, EIF6, ELAPOR1, ELAVL1, ELF2, ELL, ELMO1, ELOF1, ELOVL6, EMC4, EME1, EMG1, EMILIN1, EML3, ENAM, ENC1, ENHO, ENKUR, ENO1,
ENPP3, ENTPD7, EPB41, EPC1, EPC2, EPDR1, EPGN, EPHX2, EPM2AIP1, EPRS1, EPS15, EPS15L1, EPS8, EPS8L2, EPSTI1, ERC1, ERCC1, ERCC8, ERGIC2, ERI2, ERI3, ERMAP, ESPL1, ESPNL, ETF1,
ETFA, ETV4, ETV5, EVI2A, EVI5, EWSR1, EXD1, EXD2, EXOC4, EXOSC4, EXTL3, EZR, F2RL2, F2RL3, FADS3, FAF1, FAH, FAM117A, FAM124B, FAM131A, FAM13A, FAM13B, FAM149A, FAM161B, FAM168B,
FAM184A, FAM193B, FAM204A, FAM218A, FAM219A, FAM222A, FAM227A, FAM228B, FAM237B, FAM47E, FAM53C, FAM81B, FAM9B, FANK1, FASTKD1, FASTKD4, FASTKD5, FAT2, FBXL13, FBXL4, FBXO15, FBXO16, FBXO3, FBXO38, FBXO4,
FCGRT, FCHO2, FCRL4, FCRLB, FDPS, FDX1, FDXR, FECH, FEM1A, FERMT3, FERRY3, FGD1, FGD6, FGF11, FHIT, FHL2, FIRRM, FKBP14, FKBP9, FKBPL, FLNB, FLT1, FLYWCH1, FMC1, FMO4,
FN1, FNDC3B, FOS, FOSL1, FOXA1, FOXN2, FOXO3, FPGS, FRMD6, FTCD, FTL, FTSJ3, FUBP3, FUCA2, FUT1, FUT4, FYN, FZD8, G3BP1, GAA, GAB2, GAB3, GABARAPL1, GABPB2, GABRB3,
GABRR2, GABRR3, GADD45A, GADD45B, GADD45G, GALM, GALNT11, GALNT16, GALNT7, GAPDH, GARIN2, GARS1, GAS2L1, GAS6, GAST, GATAD2A, GBE1, GBP2, GBP6, GBP7, GCA, GCAT, GCC2, GCK, GCLM,
GCN1, GCNT2, GCSH, GDA, GDF15, GDI2, GDPD3, GDPD4, GDPD5, GFM1, GFRA2, GHITM, GHRL, GIMAP6, GIMAP8, GIN1, GIPC2, GJA1, GJB2, GKN1, GLA, GLB1L2, GLG1, GLIPR1L2, GLMP,
GLO1, GLRA3, GLRX, GLRX5, GLS, GMDS, GMEB1, GMFB, GNA12, GNAL, GNB1L, GNG4, GNL3L, GNPDA1, GNPNAT1, GOLGA2, GOLGA7, GOPC, GOT2, GP6, GPAT4, GPATCH3, GPC5, GPC6, GPI,
GPNMB, GPR107, GPR146, GPR148, GPR157, GPR183, GPR42, GPRASP3, GPRC5C, GPRIN2, GPSM3, GPX2, GPX7, GRAMD1B, GRB2, GREB1, GRK7, GSDMA, GSDMC, GSDME, GSE1, GSKIP, GSR, GSTA1, GSTA2,
GSTA4, GSTM4, GSTO1, GSTP1, GTF2A1, GTF2E1, GTF2F1, GTF2F2, GTF2H1, GTF2I, GTF2IRD1, GTF3C1, GTPBP1, GTPBP2, GTPBP4, GUSB, GYG1, GZF1, H1-2, H2AC1, H2AC11, H2AC12, H2AC20, H2AC21, H2AC6,
H2AC7, H2AX, H2BC11, H2BC21, H2BC26, H2BC9, H2BK1, H3C1, H4C1, HACE1, HAO2, HAS2, HAUS3, HAUS4, HDAC4, HDAC6, HDAC7, HDDC2, HDIP1, HDLBP, HEATR5A, HECTD1, HECW1, HELB, HEPH,
HEPN1, HEXB, HGD, HIBADH, HIF1A, HIVEP3, HJURP, HJV, HK1, HK2, HK3, HLA-DMA, HLA-DPB1, HM13, HMBS, HMGCS1, HMGN4, HMGN5, HMOX1, HMOX2, HNRNPAB, HNRNPD, HNRNPH2, HNRNPK, HNRNPR,
HNRNPU, HNRNPUL2, HNRNPUL2-BSCL2, HOMER1, HOMER2, HOMEZ, HOXA11, HOXB3, HOXB7, HOXB9, HPS5, HPX, HRC, HS1BP3, HS3ST5, HS6ST2, HSD17B4, HSP90AB1, HSPB3, HSPBP1, HSPE1, HSPE1-MOB4, HTATIP2, HYAL3, IAPP,
IBTK, ICA1, IDE, IFI16, IFI44L, IFIT3, IFITM3, IFRD1, IFT172, IFT46, IFT57, IFT70B, IFT88, IFTAP, IGF1R, IGF2BP3, IGF2R, IGFBP4, IGKV2D-40, IGLV2-23, IGLV5-37, IGLV5-52, IGLV6-57, IGLV9-49, IGSF22,
IKBKB, IKBKE, IKBKG, IL10, IL15RA, IL18RAP, IL1A, IL1B, IL1R1, IL1RN, IL22, IL3, IL6, IL9, ILF3, ILRUN, IMMP2L, IMP4, IMPG1, INAFM1, ING1, INIP, INO80, INPPL1, INSIG1,
INSIG2, INTS10, INTS4, INTS7, IP6K2, IPMK, IPPK, IQANK1, IQCB1, IQCF1, IQCF2, IQGAP1, IQGAP2, IQUB, IRF2BP2, IRF6, IRX6, ISCA2, ISCU, ISX, ITFG1, ITFG2, ITGAL, ITGB5, ITGB8,
ITIH4, ITPKC, ITPR1, IVNS1ABP, JADE2, JAML, JAZF1, JHY, JKAMP, JPH3, JPH4, JPT1, KANK1, KAT2B, KAT6A, KATNAL1, KATNB1, KAZN, KBTBD2, KCNA7, KCNH2, KCNIP2, KCNMB4, KCNN3, KCTD14,
KCTD20, KDM1B, KDM2A, KDM2B, KEAP1, KEL, KHDC4, KHK, KIAA0319L, KIAA0513, KIAA1143, KIAA1328, KIAA2013, KIDINS220, KIF15, KIF23, KIF2A, KIF3A, KIF5A, KIR3DL3, KLC1, KLF3, KLHDC8A, KLHL22, KLHL27,
KLHL41, KLK12, KLK15, KMT2D, KMT2E, KMT5A, KMT5B, KPNB1, KRCC1, KRT10, KRT19, KRT3, KRT39, KRT5, KRT6C, KRT8, KRTAP10-5, KRTAP12-1, KRTAP19-7, KRTAP2-3, KRTAP2-4, KRTAP4-5, KRTCAP3, KTN1, L3HYPDH,
LAMA3, LAMC1, LAMTOR4, LAMTOR5, LARP1, LARS2, LASP1, LBR, LDAF1, LDHB, LDLRAP1, LEAP2, LEMD1, LENEP, LENG8, LEPR, LEPROT, LGALS8, LGALSL, LHFPL2, LIMA1, LIMD1, LIN54, LINC02694, LINC03043,
LIPM, LIPT1, LLPH, LMBR1, LMNA, LMO4, LNP1, LNPK, LOC402624, LONRF1, LOXL3, LRIG2, LRP1, LRP1B, LRP8, LRR1, LRRC28, LRRC3C, LRRC41, LRRC45, LRRC47, LRRC52, LRRC58, LRRC61, LRRC63,
LRRC8B, LRRFIP2, LRRK2, LRRTM3, LRTOMT, LSM10, LSM12, LSM14A, LSM8, LSR, LTA4H, LTAP1, LTBP1, LTBP4, LUC7L, LUZP1, LUZP6, LVRN, LY6H, LY96, LYL1, LYN, LYPD2, LYPLA1, LYRM7,
LYRM9, LYSMD3, LYZL1, M6PR, MACC1, MACO1, MAD1L1, MAD2L1BP, MADD, MAFG, MAG, MAK16, MAN1A1, MAN2A2, MANBA, MANF, MAP1LC3B2, MAP3K10, MAP3K4, MAP3K7CL, MAP4, MAPK1, MAPK12, MAPK13, MAPK1IP1L,
MAPK6, MAPK8IP3, MAPRE2, MAPT, MARCHF6, MARCKS, MARF1, MARK3, MARS2, MARVELD2, MARVELD3, MAS1L, MATN1, MATN2, MATR3, MBD2, MBD5, MBLAC2, MBNL2, MBOAT1, MBP, MCEE, MCM2, MCMBP, MDC1,
MDK, MDM2, ME1, MEAF6, MEAK7, MED13, MED15, MED16, MED20, MED26, MED28, MED8, MEF2C, MEIKIN, MEIS2, MELTF, MEPE, MESP2, METTL13, METTL15, METTL3, METTL9, MFAP3L, MFSD11, MFSD2B,
MFSD6, MGAM, MGAT5, MGST1, MGST3, MIB1, MICALL1, MICALL2, MIDEAS, MIDN, MIPOL1, MIS18A, MITD1, MKKS, MKLN1, MLANA, MLH1, MLLT10, MLXIP, MME, MMP13, MMP19, MMP9, MNAT1, MNS1,
MOB2, MOCS3, MOSMO, MPHOSPH8, MPND, MPRIP, MPZ, MR1, MRC2, MRO, MRPL1, MRPL24, MRPL34, MRPL35, MRPL40, MRPL46, MRPL48, MRPL57, MRPS11, MRPS18B, MRPS21, MRPS27, MS4A2, MS4A4E, MSANTD3,
MSI2, MSMO1, MSRA, MSRB1, MSRB2, MTA3, MTCP1, MTIF3, MTMR2, MTMR3, MTMR4, MTREX, MTRF1L, MXD3, MXI1, MYADM, MYBL1, MYBPHL, MYCN, MYEOV, MYG1, MYH7B, MYH9, MYL12A, MYL6B,
MYO18B, MYO1G, MYO7B, MYO9A, MYO9B, MYOT, MYPN, NAA10, NAA20, NAA50, NAA80, NABP1, NACC1, NADK, NADSYN1, NAE1, NANOS3, NAP1L4, NAPEPLD, NAT10, NBEAL1, NBN, NBPF1, NCAM1, NCAN,
NCAPH, NCKAP1L, NCLN, NCOA4, NCOA6, NCOR1, NCR2, NDC80, NDRG4, NDUFA8, NDUFAB1, NDUFAF4, NDUFB9, NDUFC2, NDUFC2-KCTD14, NDUFS8, NEBL, NECAB2, NEDD1, NEDD4L, NEDD8, NEDD8-MDP1, NEFH, NEIL2, NEK1,
NEK4, NF1, NFAT5, NFATC2, NFE2L1, NFE2L2, NFE2L3, NFIB, NFX1, NGLY1, NHLRC2, NID2, NKAIN4, NKD2, NKIRAS1, NKIRAS2, NKX1-2, NLE1, NLK, NLRC5, NLRP1, NLRP11, NLRP4, NLRP6, NME1,
NME2, NME4, NME8, NMI, NOCT, NOL3, NOL9, NOS3, NPB, NPHP1, NPHP4, NPIPB2, NPL, NQO1, NR1D1, NR1I2, NR2C1, NR4A2, NR6A1, NRDC, NREP, NRG4, NSA2, NSD3, NSL1,
NSMAF, NSUN2, NSUN3, NT5DC1, NTNG1, NUAK1, NUBPL, NUDC, NUDCD2, NUDT13, NUDT5, NUDT7, NUF2, NUMBL, NUP107, NUP210, NUP214, NUP42, NUP43, NUP50, NUP54, NUP62CL, NUP85, NVL, NXN,
NXPE1, NXPE3, NYX, OAT, OGFOD2, OGT, OIT3, ONECUT2, OOSP4A, OPA1, OPA3, OPLAH, OPN1SW, OR10X1, OR11H6, OR2AG2, OR2F2, OR2T8, OR4D9, OR4K14, OR4K17, OR51J1, OR52I2, OR52K1, OR52M1,
OR5B2, OR5M10, OR5M11, OR6A2, OR6P1, OR8B4, OR8G1, OR8J3, ORMDL3, OSBP2, OSBPL3, OSER1, OSGIN1, OSTF1, OTOF, OTUD4, OTUD7A, OTULIN, OXCT1, OXSM, P2RX4, P2RX6, P2RY1, P2RY6, P3H3,
P4HTM, PABIR1, PADI4, PAFAH1B1, PAFAH2, PAK1, PALM3, PALMD, PAPSS2, PAQR5, PARD3B, PARD6B, PARN, PARP14, PARP6, PARP9, PATJ, PATL1, PATL2, PAX6, PAX8, PAX9, PBK, PBLD, PBRM1,
PCBD1, PCBP1, PCDH10, PCDH12, PCDH9, PCDHB16, PCDHGA2, PCDHGA6, PCGF5, PCIF1, PCK1, PCLO, PCNP, PCNX4, PCOLCE2, PCYOX1L, PCYT1A, PCYT1B, PDCL, PDE11A, PDE3B, PDE4A, PDE4D, PDE6H, PDGFB,
PDHX, PDIA6, PDLIM5, PEAK1, PEMT, PERP, PEX13, PEX3, PEX6, PFKFB2, PFN2, PGAP1, PGAP2, PGBD1, PGCKA1, PGM2L1, PGS1, PHACTR2, PHACTR4, PHB2, PHC3, PHF14, PHGDH, PHKA1, PHKB,
PHKG2, PHLDA2, PHTF1, PI4K2A, PIAS1, PIAS2, PIAS4, PICALM, PIK3CB, PIK3R1, PIM2, PIP4P1, PIR, PISD, PITHD1, PIWIL4, PKD1L2, PKIB, PKIG, PKM, PKMYT1, PLA1A, PLA2G4F, PLA2G6, PLA2R1,
PLAAT3, PLAAT4, PLAGL1, PLAGL2, PLAT, PLCG2, PLD3, PLEKHA8, PLEKHB2, PLEKHG1, PLEKHG3, PLEKHG5, PLEKHH3, PLEKHM1, PLEKHM3, PLIN1, PLK3, PLN, PLOD2, PLXDC1, PMFBP1, PMM1, PMP22, PMS1, PMVK,
PNKD, PNLIP, PNN, PNPLA1, POC5, POGLUT1, POGZ, POLB, POLE2, POLI, POLN, POLR3D, POLR3E, POM121L2, POP4, POPDC3, POR, POU2F1, POU6F2, PPAN, PPARA, PPAT, PPHLN1, PPIE, PPIP5K2,
PPM1L, PPP1CB, PPP1R12B, PPP1R14D, PPP1R15A, PPP1R18, PPP2R2A, PPP2R5B, PPP2R5C, PPP2R5E, PPP4R1, PPP4R3B, PPP4R4, PPT1, PPT2, PRAC2, PRDM1, PRDM10, PRDM13, PRDX1, PRDX5, PRG3, PRH1, PRKAB1, PRKAG1,
PRKAG2, PRKCH, PRKCQ, PRMT5, PROS1, PROSER3, PRPF18, PRPF19, PRPF38A, PRPF40A, PRPF40B, PRPSAP1, PRR14L, PRR5, PRR9, PRRC1, PRRG2, PRRT1, PRSS23, PRSS55, PRXL2C, PSAP, PSKH2, PSMA3, PSMA4,
PSMA5, PSMA6, PSMB1, PSMB4, PSMB5, PSMB6, PSMB7, PSMC1, PSMC2, PSMC3, PSMC5, PSMD1, PSMD11, PSMD14, PSMD3, PSMD4, PSMD7, PSMD9, PSPH, PTCHD4, PTGDR2, PTGES3, PTGIR, PTGR1, PTGR3,
PTH, PTK2, PTK2B, PTOV1, PTP4A2, PTPN22, PTPN3, PTPN7, PTPRC, PTPRF, PTPRS, PURB, PVALB, PXYLP1, PYGL, PYGO1, PYGO2, QRICH1, QSER1, QSOX1, R3HDM2, RAB18, RAB1A, RAB20, RAB30,
RAB31, RAB33A, RAB33B, RAB35, RAB42, RAB4A, RAB5A, RAB5IF, RAB6A, RABEP2, RABEPK, RABGAP1L, RABGGTA, RABGGTB, RABIF, RAC3, RACGAP1, RAD51AP1, RAD52, RALGAPA1, RALGDS, RALY, RAN, RANBP9, RAP1B,
RAP1GAP2, RAPGEF2, RAPGEF3, RARA, RARS1, RARS2, RASAL1, RASAL3, RASSF2, RB1, RBBP4, RBFA, RBFOX1, RBKS, RBL1, RBM12B, RBM15B, RBM17, RBM19, RBM27, RBM33, RBM39, RBM41, RBM4B, RBM7,
RBMX2, RBMXL3, RBPJL, RCAN3, RCOR3, RCSD1, RD3L, RELN, REPS1, RERE, RESF1, RETREG1, REX1BD, RFC2, RFC5, RFESD, RFFL, RFWD3, RFX8, RGL1, RGS10, RGS20, RGS3, RGS5, RHAG,
RHBDD3, RHCE, RHEB, RHOBTB1, RHOBTB3, RHOF, RHOG, RHOQ, RHOT1, RICTOR, RIDA, RINL, RIPK2, RIPOR1, RIPOR3, RMC1, RMDN3, RMI2, RNASE1, RNASE12, RNASEH2B, RNASEK, RNASEK-C17orf49, RNASEL, RNF10,
RNF11, RNF130, RNF135, RNF139, RNF145, RNF212B, RNF213, RNF215, RNF217, RNF225, RNF38, RNF40, RNF5, RNPEPL1, RO60, ROPN1L, ROR2, RP1, RPA3, RPAP3, RPGRIP1L, RPL13A, RPL18, RPL6, RPS20,
RPS27A, RPS6KA1, RPS6KB1, RPS6KC1, RPS8, RREB1, RRM1, RRP36, RSPH3, RSPRY1, RSRC1, RSRC2, RTCA, RTL10, RTN4, RTRAF, RUBCNL, RUNX3, S100A11, S100A2, S100Z, SACK1A, SACK1E, SAMD9L, SAMM50,
SAMSN1, SAT1, SAXO1, SAXO5, SBK3, SBNO1, SCAND1, SCIN, SCN2A, SCN8A, SCN9A, SCOC, SCP2, SCPEP1, SCRT1, SCRT2, SCYL3, SDCCAG8, SDE2, SDR9C7, SDS, SEC14L1, SEC14L4, SEC22B, SEC23B,
SEC24A, SEC24C, SEC61B, SEC61G, SECISBP2, SECISBP2L, SEL1L3, SELE, SELENOK, SELENOP, SELL, SELPLG, SEM1, SEMA4C, SENP6, SENP7, SEPSECS, SEPTIN11, SERINC5, SETBP1, SETD1A, SETD3, SETD4, SETD5, SETD7,
SF3B3, SF3B6, SFI1, SFT2D3, SFXN5, SGK2, SGMS1, SGTB, SH2D2A, SH2D6, SH2D7, SH3BP1, SH3BP4, SH3BP5, SH3GLB1, SH3TC1, SHARPIN, SHBG, SHE, SHKBP1, SHLD2, SHLD3, SHOC2, SHPRH, SIAE,
SIGLEC12, SIGLECL1, SIPA1L1, SIRT7, SIT1, SKAP2, SKIC3, SKIDA1, SKP1, SKP2, SLA2, SLAIN2, SLAMF9, SLBP, SLC12A6, SLC12A7, SLC12A8, SLC13A4, SLC14A1, SLC16A6, SLC17A5, SLC18B1, SLC1A2, SLC22A23, SLC25A18,
SLC25A19, SLC25A24, SLC25A27, SLC25A40, SLC25A44, SLC25A48, SLC25A51, SLC26A1, SLC26A9, SLC27A1, SLC2A2, SLC2A8, SLC30A10, SLC30A5, SLC30A6, SLC30A9, SLC33A2, SLC34A1, SLC34A3, SLC35A3, SLC35B2, SLC35G2, SLC35G4, SLC36A4, SLC38A10,
SLC38A6, SLC38A9, SLC39A13, SLC39A6, SLC3A2, SLC41A1, SLC41A2, SLC43A1, SLC44A1, SLC48A1, SLC4A1AP, SLC4A4, SLC4A8, SLC5A11, SLC6A12, SLC6A19, SLC6A6, SLC7A11, SLC7A8, SLC8B1, SLC9C1, SLC9C2, SLCO1B3, SLCO2B1, SLF1,
SLFN12, SLFN14, SLMAP, SLTM, SLX4IP, SMAD2, SMARCC1, SMARCD1, SMARCD3, SMCO1, SMCO4, SMG1, SMG7, SMIM12, SMIM14, SMIM20, SMIM22, SMIM23, SMIM3, SMOC1, SMPD4, SMYD3, SNAI3, SNAPC5, SND1,
SNF8, SNU13, SNX1, SNX2, SNX24, SNX31, SNX5, SNX8, SOCS7, SORT1, SOS1, SOST, SOX13, SOX6, SP2, SPAG5, SPAG9, SPART, SPATA16, SPATA2, SPATA6L, SPATC1, SPDYA, SPG11, SPG7,
SPIN1, SPIN2A, SPIN2B, SPOPL, SPP1, SPPL2A, SPRTN, SPRYD3, SPSB2, SPTA1, SPTAN1, SPTBN2, SPTBN4, SPTY2D1, SQSTM1, SRBD1, SRD5A3, SREBF1, SREBF2, SREK1IP1, SRGAP2, SRGAP3, SRGN, SRI, SRP14,
SRP19, SRP54, SRPK1, SRPK2, SRPX2, SRRD, SRRM1, SRRM2, SRSF11, SRSF2, SRXN1, SSMEM1, SSR1, SSR3, SSU72, SSX1, ST3GAL4, ST3GAL5, ST7, STAG2, STAMBP, STARD4, STARD9, STAT1, STAT4,
STAT5B, STAT6, STAU1, STAU2, STEAP1B, STK3, STK40, STKLD1, STOML1, STON2, STPG1, STRA6, STRIP1, STRN4, STX17, STX1A, STX2, STX7, STXBP1, STYK1, SULT1A1, SULT1A2, SULT2B1, SUMO2, SUN1,
SUPT16H, SUPV3L1, SWAP70, SWSAP1, SYCP2L, SYK, SYNE3, SYNPO, SYNRG, SYT17, SYTL2, SZT2, TAAR9, TACC1, TACC2, TACR2, TAF11, TAF1A, TAFA2, TAL1, TALDO1, TAMALIN, TANC1, TANGO6, TARS1,
TAS1R1, TAS2R14, TAT, TAX1BP1, TBATA, TBC1D14, TBC1D15, TBC1D17, TBC1D20, TBC1D22B, TBC1D32, TBCC, TBCD, TBCE, TBL1X, TBL1XR1, TBP, TBX6, TBXAS1, TBXT, TCEANC, TCF12, TCF4, TCN2, TCP11,
TCTN1, TDG, TDH, TDP1, TDP2, TDRD7, TDRD9, TEAD1, TEC, TECPR2, TECTA, TEDC2, TEFM, TEKT5, TENM4, TENT2, TENT5C, TERF1, TES, TESK2, TEX10, TEX11, TEX19, TEX50, TFAM,
TFB1M, TFE3, TFPI2, TGFB2, TGFBR3, TGIF1, TGM7, TGOLN2, THAP12, THAP6, THEM6, THUMPD2, TIGD2, TIGD7, TIGIT, TIMM10, TINAGL1, TJP2, TK2, TKT, TLL1, TLN1, TLN2, TLNRD1, TLR1,
TLR6, TM2D2, TM2D3, TM4SF19, TM9SF4, TMC1, TMCC2, TMED1, TMED2, TMED4, TMEFF2, TMEM106A, TMEM107, TMEM116, TMEM123, TMEM131L, TMEM135, TMEM138, TMEM140, TMEM14B, TMEM150B, TMEM163, TMEM164, TMEM167A, TMEM18,
TMEM208, TMEM209, TMEM218, TMEM221, TMEM243, TMEM247, TMEM259, TMEM263, TMEM278, TMEM37, TMEM40, TMEM41B, TMEM44, TMEM45B, TMEM68, TMEM69, TMEM71, TMEM80, TMIGD1, TMIGD3, TMOD3, TMPO, TMPRSS11F, TMPRSS3, TMSB4X,
TMT1B, TMUB2, TMX3, TNFAIP3, TNFRSF10A, TNFRSF21, TNFRSF8, TNFSF9, TNIK, TNK2, TNNC2, TNPO1, TNRC18, TNRC6B, TNS1, TOB1, TOMM34, TOMM5, TOP1MT, TOR1AIP2, TPD52L1, TPM4, TPO, TPRA1, TPSG1,
TRAF4, TRAFD1, TRAJ22, TRAJ23, TRAJ5, TRAJ9, TRAPPC13, TRAPPC2, TRAPPC2B, TRAPPC8, TRAV4, TRBV14, TRBV27, TRBV29-1, TREML4, TREX1, TRGV8, TRHR, TRIB1, TRIM14, TRIM16L, TRIM27, TRIM29, TRIM32, TRIM35,
TRIM37, TRIM38, TRIM46, TRIM47, TRIM58, TRIM63, TRIM67, TRIM69, TRIP13, TRIP6, TRMO, TRMT1, TRMT112, TRMT5, TRMT61B, TRO, TRPC4AP, TRPM7, TRPV2, TRUB2, TSBP1, TSC22D1, TSLIG1, TSLIG2, TSLIG3B,
TSPAN10, TSPAN3, TSPYL1, TSR2, TSSK4, TSTD3P, TTBK2, TTC17, TTC22, TTC29, TTC3, TTC36, TTC39A, TTC6, TTC9B, TTF1, TTI2, TTLL1, TTLL4, TTR, TUBA1B, TUBA1C, TUBA4A, TUBA4B, TUBB,
TUBB1, TUBB4A, TUBGCP3, TUFT1, TUSC3, TVP23A, TVP23B, TWF1, TWF2, TXN, TXNDC15, TXNDC17, TXNIP, TXNRD1, UACA, UBA5, UBAP1, UBAP2L, UBASH3A, UBC, UBE2A, UBE2D2, UBE2E3, UBE2F, UBE2F-SCLY,
UBE2K, UBE2L6, UBE2Q1, UBE2Z, UBE3D, UBE4B, UBL3, UBOX5, UBQLN1, UBR1, UBR3, UBR4, UBTD2, UBXN4, UBXN8, UFD1, UGGT1, UGT8, UMAD1, UNKL, UPF2, UPF3A, UPF3B, UQCC6, UQCRH,
URGCP, URM1, UROS, USO1, USP10, USP14, USP15, USP18, USP24, USP25, USP27X, USP3, USP38, USP47, USP48, USP49, USP51, USP9X, UTP11, UTRN, UVRAG, VANGL1, VANGL2, VAT1, VCP,
VCPIP1, VDAC2, VDR, VEPH1, VEZT, VILL, VIM, VIPR2, VMP1, VPS11, VPS39, VPS8, VRK2, VSIG1, VSTM5, VWA7, WASHC4, WDFY3, WDR1, WDR35, WDR36, WDR41, WDR59, WDR5B, WDR81,
WDR89, WHR1, WIPF1, WNK1, WNK4, WRAP53, WRN, WSB1, WSCD1, WWOX, WWP2, WWTR1, XBP1, XKR9, XPO7, XRCC1, XRCC6, YAP1, YIPF3, YJU2B, YPEL5, YWHAG, YWHAQ, YWHAZ, YY1AP1,
ZBED1, ZBTB14, ZBTB17, ZBTB2, ZBTB20, ZBTB35, ZBTB37, ZBTB38, ZBTB48, ZBTB7B, ZC2HC1C, ZC3H6, ZCWPW1, ZCWPW2, ZDHHC13, ZDHHC16, ZDHHC2, ZDHHC24, ZEB2, ZFAT, ZFP69B, ZFPM2, ZFX, ZFYVE28, ZGLP1,
ZHX2, ZIK1, ZKSCAN3, ZKSCAN4, ZMYND8, ZNF143, ZNF219, ZNF222, ZNF225, ZNF233, ZNF24, ZNF263, ZNF276, ZNF3, ZNF311, ZNF326, ZNF335, ZNF346, ZNF397, ZNF410, ZNF425, ZNF426, ZNF484, ZNF511, ZNF511-PRAP1,
ZNF512, ZNF513, ZNF541, ZNF543, ZNF548, ZNF572, ZNF589, ZNF592, ZNF646, ZNF655, ZNF688, ZNF705A, ZNF724, ZNF75A, ZNF770, ZNF775, ZNF79, ZNF791, ZNF84, ZNF862, ZNFX1, ZRANB3, ZSCAN30, ZSCAN31, ZWINT
